Disease: cervix carcinoma
Species: Saccharomyces cerevisiae S288C
Database: Alliance of Genome Resources disease annotations
Description: A cervical cancer that is located in the cervix uteri or located in the cervical area and that has material basis in abnormally proliferating cells derives from epithelial cells.
Identifier: DOID:2893
Synonyms: carcinoma cervix uteri; carcinoma of cervix; carcinoma of the cervix uteri; cervical carcinoma
Parent terms: is a carcinoma; is a cervical cancer
Child terms with annotated genes: cervical adenocarcinoma (2)
Evidence codes: IEA electronic annotation

Associated genes (4):
- GTT2 (glutathione transferase GTT2): implicated via orthology, IEA based on GSTT1 (Hsa)
- MGT1 (methylated-DNA--protein-cysteine methyltransferase): implicated via orthology, IEA based on MGMT (Hsa)
- STP22 (ubiquitin-binding ESCRT-I subunit protein STP22): implicated via orthology, IEA based on TSG101 (Hsa)
- TMA108 (Tma108p): implicated via orthology, IEA based on ERAP1 (Hsa)

Further genes annotated to more specific terms (2):
TRE2, VPS70
